Kinase: PDPK1 (3-phosphoinositide dependent protein kinase 1)
Organism: Homo sapiens
Source: KEA3, PhosphoSitePlus 2021 library
Content: substrates from PhosphoSitePlus

Substrates (24):
SGK3, PKN2, PRKCE, SGK1, EPAS1, MAP2K1, PIP5K1C, PRKACA, PRKCD, RPS6KA1, MAP2K2, RPS6KB1, PKN1, PDHA1, PGK1, AKT1, PAK1, AKT2, PRKCZ, PDPK1, ITGB3, AKT3, SGK2, MAP3K5
